Organism: Arabidopsis thaliana
Source: Gene Ontology annotations
Aspect: biological process
Evidence codes: ISS sequence or structural similarity

Genes annotated directly (2):
- AT1G29870 (tRNA synthetase class II (G, H, P and S) family protein): involved in, ISS
- AT1G29880 (glycyl-tRNA synthetase / glycine-tRNA ligase): involved in, ISS

GO term: diadenosine tetraphosphate biosynthetic process
The chemical reactions and pathways resulting in the formation of diadenosine tetraphosphate, a derivative of the nucleoside adenosine with four phosphate groups attached.
Identifier: GO:0015966
Synonyms: diadenosine tetraphosphate anabolism; diadenosine tetraphosphate biosynthesis; diadenosine tetraphosphate formation; diadenosine tetraphosphate synthesis
Parent terms: is a diadenosine polyphosphate biosynthetic process
